muscle layer of infundibulum
Mus musculus, Alliance of Genome Resources curated wild-type expression

Identifier: EMAPA:31264
Parent terms: part of oviduct infundibulum
Aspect: anatomical structure

Genes expressed here (1):
- Myh11 (myosin, heavy polypeptide 11, smooth muscle): (TS28, RNA in situ)
